Organism: Homo sapiens
Source: Enrichr library ARCHS4 TFs Coexp
Set type: genes whose expression correlates most with the named gene across public RNA-seq samples
Resource: http://amp.pharm.mssm.edu/archs4

Genes (299):
BTF3L4 THAP2 C14orf93 ERCC6L2 NIM1K POLB AC007326.1 UTP25 CHCHD6 BLM AC093166.3 ACTG1P9 INTS4P2 ZNF300 DAB1 DAAM1 NFIB CWC15 PARD3 NFIA PDCD4 RAD51AP1 ZNF117 KLHL34 CBY1
PTCHD1 RIMKLB MLH3 SIMC1 POC1A NAB1 MIR1915HG EIF1B HEY2 ARL3 UBE2D2 LINC01347 ZNF14 RANBP17 MYL10 SGCE RBMXP1 AC022182.2 CACNA1F RPS27AP2 ZNF251 ORMDL2 ZNF738 ENPP7P4 SDK2
PDILT KIF21A TPRKB ARRDC4 TSPYL4 RNF5P1 NUDT10 NOL11 GDPD1 TRIM36 MC2R POLE2 ZNF599 RPL7L1P1 ZNF284 NOC2LP2 RP11-334L9.1 NXF1 CCDC200 INSL6 RAB22A PRPF18 RP1-144F13.4 ZCRB1 CRB1
TMEM265 ATRX CNGB3 CHM ENPP7P8 GEMIN2 KCNV1 PABPC1L2A CSNK1A1 RP11-169L17.3 RPL7P57 OR7E28P AC011043.1 LRGUK ZSCAN25 RP5-1107A17.2 SEPTIN10P1 OSBPL6 ENPP7P7 SRRM1 RIF1 BAZ2B RLF CPSF3 PSMD12P1
CBX5 CNOT2 USP9YP3 CPNE2 POLR2D RP11-260N14.1 SAXO6 ZNF385C CATSPERQ CHD7 KCTD15 MTCO2P19 SAXO5 C11orf58 RP11-1072C15.1 TUNAR C2orf92 CTD-2017C7.3 CWC27 STK35 CFAP46 DNAJC18 GBA2 ZNF320 TRA2B
TENM4 ESD NSF FRG1BP RP11-357G3.2 TTL POLR3D GTF3C6 WDFY2 CCNB3P1 FSBP TPTE2P2 PUM1 THADA USP3 FNBP1L CTC-412M14.5 ITGA2 ARID4A FGGY IRAK1BP1 CTD-2272G21.2 CPLX4 NDUFS4 NDST3
ZDBF2 AMER1 FIG4 MRPS21P8 RBM41 ZFP82 NEK4 CAMK2D SAP18 MTND2P5 ANKRD36C PRELID3A CEP350 DIP2C ZNF662 RBBP7 TCF24 KNOP1 QARS MTCO3P21 IL20RA CDC5L TRIP11 STRN3 NINL
FOXO6 VEZT VPS45 UBR2 CS TIMM9 RPS10-NUDT3 NIN TPM3P8 WNK3 CARNMT1 CENPM TOMM20L ZNF626 C2orf76 ARID2 ZSCAN12 STX8 NIFKP3 ZDHHC8BP FRS2 CTD-2124B8.2 PSMD12 CAMKMT MYCBPAP
UIMC1 HLTF UBE2Q2P2 GPR22 ZBED5 RPL7AP30 AGO2 CTD-3138B18.4 ARMC1 EHHADH SRGAP2 SMC3 SHC4 CDCA7 PARGP1 ATP5F1C IFT80 CTC-493P15.2 RPL9P32 RP11-259P15.4 MSH6 NAA15 KIF14 CTC-512J12.6 CYP4F24P
BBIP1 MCPH1 CRCP CTB-52I2.4 PUM2 WASHC1 GABARAPL2 CREB3L2 CEP170 PPWD1 SYNE2 AK3P3 NDUFAF7 RBBP4P5 CC2D2A RO60 ZNF260 RUFY3 RP11-724O16.1 ID4 MVB12B RP11-52B19.1 ANKUB1 RNF5 ZNF781
SLC39A10 ARRDC3 AC006011.4 DMRTA2 RARS2 XCR1 TAF1 GLYATL2 HSPB9 TEX35 NABP2 MFAP1 MAPRE1 CTTNBP2 RPL7L1 LINC00680 RPL9P30 SLC60A1 ZNF585A SERBP1P1 NPIPP1 CCDC25 CHST3 MAP3K13 KMT2C
HDAC2 ENTPD2 MTND5P13 LRRC49 SEZ6 HDX MSANTD1 RPS24P8 CCDC81 CLCN3P1 SVBP RP11-618P13.1 CLDN23 SRFBP1 LINC02210 DSN1 RP11-411B10.4 CHD9 MLLT11 SRP9 GPRASP2 CCDC90B RGS7 PRMT9

Set: ZNF569 human tf ARCHS4 coexpression
